Cardiac precursor cell, Heart
Homo sapiens, CellMarker 2.0

Papers: Landscape of Enhancer-Enhancer Cooperative Regulation during Human Cardiac Commitment. Molecular therapy. Nucleic acids 2019 (PMID 31465963)
Tissue: Heart
Condition: normal

Marker genes (1):
- MEF2C (myocyte enhancer factor 2C): experiment (PMID 31465963)
